GO term: phosphatidylcholine transfer activity
Species: Schizosaccharomyces pombe
Database: Gene Ontology annotations
Description: Removes phosphatidylcholine from a membrane or a monolayer lipid particle, transports it through the aqueous phase while protected in a hydrophobic pocket, and brings it to an acceptor membrane or lipid particle.
Identifier: GO:0120019
Synonyms: phosphatidylcholine carrier activity
Parent terms: is a phospholipid transfer activity
Aspect: molecular function
Evidence codes: IDA direct assay

Genes annotated directly (1):
- spo20 (phosphatidylinositol/phosphatidylcholine transfer protein Spo20): enables, IDA PMID:11294895
